Organism: Homo sapiens
Source: Enrichr library PhenGenI Association 2021
Set type: genes mapped to variants associated with a trait
Resource: https://www.ncbi.nlm.nih.gov/gap/phegeni

Genes (93):
TASOR, CLIC5, ELF2P4, LINC00487, MESTP3, LINC00536, RPF2P2, GLIS3, SREK1, TRM-CAT1-1, SSR1P1, ANO6, UBE2WP1, RPL26P26, DDX12P, FLJ31662, FMO5, CACNB2, RPS7P5, RPL38P1, RETN, LHX8, RPS29P24, ZNF750, ENTPD6,
CMPK2, SPHKAP, PNPLA4, KCNH5, STARD13, NLRP5, HTR1E, RPS23P2, KANSL2, MTND5P3, TBCD, CSMD1, TBC1D31, MCEMP1, SLEAR, SACK1A, TMEM100, PIBF1, UBXN2B, LINC00624, EID2, MIR4268, FYB2, LOC101928236, CDYL2,
ZNF706, PCDH18, MMD, TNFAIP8, FMN2, CMC2, LINC00351, CHD1L, TMEM68, PDS5A, RORA, TMCC3, LINC00987, EEF1A1P21, MRPS33P3, HSD17B4, SBF1P1, PTPN3, MIR1291, LINC00676, TYW3, RPL23AP33, SEPHS2P1, SNORA2C, LINC00901,
SSR1P2, MAST4, AMIGO2, MYO16-AS1, HNRNPA1P20, ESR1, PLEKHG1, MIR651, LINC00938, LINC00898, RIOK3P1, NDUFA5P9, EPHA4, MIR3201, MIR4447, ARIH1, MARK2P5, SLC38A4

Gene list: Resistin
